# cardiac muscle hypertrophy

Organism: Bos taurus
Source: Gene Ontology annotations
Aspect: biological process
Evidence codes: IEA electronic annotation

The enlargement or overgrowth of all or part of the heart muscle due to an increase in size of cardiac muscle cells without cell division.

Genes annotated directly (3):
- CTF1 (cardiotrophin 1): involved in, IEA
- HTR2B (5-hydroxytryptamine receptor 2B): involved in, IEA
- CSRP3 (cysteine and glycine rich protein 3): involved in, IEA

Identifier: GO:0003300
Parent terms: is a striated muscle hypertrophy
